Gene list: Wnt signaling pathway
Organism: Homo sapiens
Source: Harmonizome dataset GO Biological Process Annotations 2023
Set type: biological process
Association: gene-biological process associations from curated gene annotations
Measurement: association by literature curation
The series of molecular signals initiated by binding of a Wnt protein to a frizzled family receptor on the surface of the target cell and ending with a change in cell state. (Gene Ontology, GO_0016055)
Link: http://amigo.geneontology.org/amigo/term/GO_0016055

Genes (77):
- ARL6 (ARF like GTPase 6)
- BCL9 (BCL9 transcription coactivator)
- BCL9L (BCL9 like)
- CCDC88C (coiled-coil and HOOK domain protein 88C)
- CD24 (CD24 molecule)
- CELSR2 (cadherin EGF LAG seven-pass G-type receptor 2)
- CPE (carboxypeptidase E)
- CSNK1A1 (casein kinase 1 alpha 1)
- CSNK1E (casein kinase 1 epsilon)
- CTNNB1 (catenin beta 1)
- DDX3X (DEAD-box helicase 3 X-linked)
- DIXDC1 (DIX domain containing 1)
- DVL1 (dishevelled segment polarity protein 1)
- DVL2 (dishevelled segment polarity protein 2)
- DVL3 (dishevelled segment polarity protein 3)
- FERMT2 (FERM domain containing kindlin 2)
- FRAT1 (FRAT regulator of Wnt signaling pathway 1)
- FRZB (frizzled related protein)
- FZD1 (frizzled class receptor 1)
- FZD10 (frizzled class receptor 10)
- FZD2 (frizzled class receptor 2)
- FZD3 (frizzled class receptor 3)
- FZD4 (frizzled class receptor 4)
- FZD5 (frizzled class receptor 5)
- FZD6 (frizzled class receptor 6)
- FZD7 (frizzled class receptor 7)
- FZD8 (frizzled class receptor 8)
- FZD9 (frizzled class receptor 9)
- GPC4 (glypican 4)
- JUP (junction plakoglobin)
- KLHL12 (kelch like family member 12)
- LEF1 (lymphoid enhancer binding factor 1)
- LRP5 (LDL receptor related protein 5)
- LRP6 (LDL receptor related protein 6)
- LRRK2 (leucine rich repeat kinase 2)
- NID1 (nidogen 1)
- NR4A2 (nuclear receptor subfamily 4 group A member 2)
- NXN (nucleoredoxin)
- PLCG2 (phospholipase C gamma 2)
- PORCN (porcupine O-acyltransferase)
- PTEN (phosphatase and tensin homolog)
- RAC3 (Rac family small GTPase 3)
- RARG (retinoic acid receptor gamma)
- RYK (receptor like tyrosine kinase)
- SFRP1 (secreted frizzled related protein 1)
- SFRP2 (secreted frizzled related protein 2)
- SFRP4 (secreted frizzled related protein 4)
- SFRP5 (secreted frizzled related protein 5)
- SIAH1 (siah E3 ubiquitin protein ligase 1)
- SIAH2 (siah E3 ubiquitin protein ligase 2)
- STRN (striatin)
- TCF7 (transcription factor 7)
- TCF7L1 (transcription factor 7 like 1)
- TCF7L2 (transcription factor 7 like 2)
- TMEM67 (transmembrane protein 67)
- USP34 (ubiquitin specific peptidase 34)
- VPS35 (VPS35 retromer complex component)
- WLS (Wnt ligand secretion mediator)
- WNT1 (Wnt family member 1)
- WNT10A (Wnt family member 10A)
- WNT10B (Wnt family member 10B)
- WNT11 (Wnt family member 11)
- WNT16 (Wnt family member 16)
- WNT2 (Wnt family member 2)
- WNT2B (Wnt family member 2B)
- WNT3 (Wnt family member 3)
- WNT3A (Wnt family member 3A)
- WNT4 (Wnt family member 4)
- WNT5A (Wnt family member 5A)
- WNT5B (Wnt family member 5B)
- WNT6 (Wnt family member 6)
- WNT7A (Wnt family member 7A)
- WNT7B (Wnt family member 7B)
- WNT8A (Wnt family member 8A)
- WNT8B (Wnt family member 8B)
- WNT9A (Wnt family member 9A)
- WNT9B (Wnt family member 9B)
